connective tissue replacement involved in inflammatory response wound healing (GO:0002248)
Mus musculus, miEAA, GO Annotations indirect mature

microRNAs (22):
- mmu-miR-101a-3p
- mmu-miR-101b-3p
- mmu-miR-106a-5p
- mmu-miR-107-3p
- mmu-miR-129-5p
- mmu-miR-144-3p
- mmu-miR-150-5p
- mmu-miR-17-3p
- mmu-miR-17-5p
- mmu-miR-181a-5p
- mmu-miR-1971
- mmu-miR-1981-5p
- mmu-miR-199a-5p
- mmu-miR-20b-5p
- mmu-miR-210-3p
- mmu-miR-223-3p
- mmu-miR-31-5p
- mmu-miR-3110-5p
- mmu-miR-362-5p
- mmu-miR-5101
- mmu-miR-5125
- mmu-miR-5127
